Relations of Homo sapiens KRT85 in MSigDB transcription factor motif sets, through Pathway Commons

KRT85 has its expression controlled by BPTF; FOXF2; FOXO1; FOXO4; HNF4A; HSF1; HSF2; LEF1; PBX1; POU3F2; PRRX2; TCF4; ZHX2.